Transcription factor: EZH1 (enhancer of zeste 1 polycomb repressive complex 2 subunit)
Organism: Homo sapiens
Source: TFLink, small- and large-scale evidence (part 1 of 2)

Targets (7102):
AGFG2, FCHO1, CELF1, CUL5, MRRF, INTS6L, TAF6, DIDO1, CEP350, CDH1, SYT17, MTFR2, ZNF667, DEPDC1B, OOEP, LGMN, MELTF, SNX3, KCNK5, DUSP16, ASF1A, EHD1, SMAD5, XPOT, TBC1D17,
CENATAC, NCAPG2, STARD3, FBXL9P, RFC2, FZD7, ERMP1, LNP1, NUFIP1, TMEM143, METTL18, CIPC, QTRT1, ATG7, TMED2, ACVR2B, CHD6, CDC6, CD8A, PTPN22, RCL1, FAM161A, CALM3, AKAP1, TYW3,
GLT8D1, TBC1D4, TTC32, RAB8A, RORA, CYP46A1, C21orf91, C11orf71, AIF1L, RTL5, AKAP9, LMBRD2, SMG7, TOLLIP, ZNF410, SLC27A5, DCPH1, GSTM2, GPR176, ACOT8, IGLV3-10, IARS1, VAV2, PDZK1, DUSP7,
GJC1, C8G, RTL8A, CANX, DENND4A, HAX1, SAT1, TRUB1, SON, RBM8A, PIGBOS1, CCDC117, SFMBT1, CEACAM16, BLOC1S3, VPS35, TMEM87B, DESI1, ANAPC16, ACTR1B, ZNF782, USP25, MLX, MAEA, EPS8,
NUP93, ZFAT, NFIC, TIMM10B, ARK2N, OR1N1, PPP2R1B, CIAO1, CDIN1, UBXN2B, MIGA2, SART1, CFAP43, PAFAH2, TFG, CSNK2A1, SSNA1, FIP1L1, TDP1, EOGT, CPEB4, CRISPLD1, COG1, ZNF507, IRF2BPL,
C17orf75, PRKDC, PCOLCE2, MARCHF8, XRCC6, WASF2, UBE4B, GDE1, ATP6V1F, EFL1, PHLPP1, PRRT3, DNAJC5, RPLP2, EIF4B, NPY, INIP, STK11IP, UBE2J2, RCN3, ZNF296, KRTAP5-10, BCAT2, MMP25, KCTD7,
SF3B1, WDR73, NME2, PPWD1, MRPL21, ZNF221, TSC22D2, EPM2AIP1, FBXL18, ATP11B, RAB5B, RBL1, UHRF2, ATXN2, MTBP, LRRC59, AP4B1, COL23A1, SRRT, ETFA, WRNIP1, C6orf132, NME9, GXYLT1, EPB41L4A,
RNF41, MED22, ETFDH, PACSIN2, ARIH2OS, ISG20L2, SUGT1, ACAA2, KDM4D, MEX3B, HTT, MTRF1L, APBA1, PINLYP, SPRYD3, CLCN3, SNX13, MZT2B, RNF111, LSM10, PLPP1, LAPTM4A, ARL13B, NHP2, MGAT2,
CHEK2, AQR, POLR2L, ELOB, ANKRD26, MIPEP, RNF214, ITGA2B, HSDL1, AREL1, PCNA, KCNA6, C21orf58, SDR39U1, RBPJ, ZBTB4, RFXAP, ATP6V1B2, MGAT3, PIK3C2B, SNAPC3, SIKE1, CEP83, CHD9, SLC35D3,
NUS1, IPO7, CDC27, C1QTNF2, RPS3, NAA15, TM2D3, TMED5, TBC1D14, PRELID3B, TIMM29, TMEM263, ZNF669, EXOSC1, WDR19, ZNF781, CYB5R4, DNAJA2, MIX23, ENAH, SKP2, ZNF610, TMEM120A, TMEM208, PPCDC,
ZNF578, MAFA, TICAM1, BICRAL, SH3GLB1, BRIP1, TESC, NEXN, NADSYN1, ITSN1, FST, CLPB, SH3BGR, DYNLRB1, HSP90B1, DRAM2, FZD5, RBM22, ZNF823, UBALD2, GTF2H5, RNF149, ETNK2, MRPS18C, FUBP1,
LPXN, ZNF791, KHDC4, STK36, SERTAD2, PPP6C, FUT3, TCIRG1, H2BC11, BMPR1A, FCGRT, KIF16B, GTF3C4, TSPAN4, SEMA6C, HEATR5B, ESF1, KMT5C, SORD, COX16, SLC9A7, DMTF1, MZT1, RWDD2B, ZNF708,
DBNL, TRIM68, CREBL2, NTAQ1, EDF1, LOC112694756, FAM222B, SKIC8, MATCAP1, PSMD9, ATXN1, MALT1, PHF21A, EIF3B, SPRR2B, MANEA, HOMER1, AGPAT4, SLC35F5, ATOH8, VDAC3, HDDC3, MCM3AP, ARHGEF17, SRSF1,
DOCK7, BOD1, C2CD5, GPALPP1, CGRRF1, ZNF761, RUSC2, WBP1L, BAG5, RELCH, HUS1, MFF, RAB23, SLC30A9, C19orf73, CNPPD1, FNBP1L, KIFBP, LSM6, ERGIC3, ECI2, TSPOAP1, TMEM106B, ZNF324, FUT4,
PSRC1, PPP2R5E, DHX8, RNF138, ZNRD2, ERRFI1, CCDC175, ACTA2, AIDA, SLC25A5, ALDH16A1, NR2C2, HGSNAT, FCHO2, UNC13B, TBL2, TPT1, ARAP1, HPS5, SNRNP200, AHSA2P, NINJ2, CCDC167, ZHX2, KAZALD1,
GRIN2C, ITGB3BP, CLIP2, RABEPK, ZNF594, NUBP2, CNOT10, MDH1, FANCG, NUDCD3, FYTTD1, BET1, PI16, R3HDM1, GABPB1, SLC10A7, WDR13, SPG11, CTDSP1, NDUFA10, SMG5, GSK3A, SOD1, PDZRN4, VPS37A,
FGF11, ARID3C, NCBP2AS2, AP3D1, GPR35, PHB1, SYCP2, TIMM13, RAB6A, P4HTM, AAMP, PRDX6, PRKAR2A, ZBTB20, CKAP2, C9orf72, WBP2NL, ABHD17A, HPX, KLHDC1, RNF13, NCKAP1L, RRP9, CSDC2, RASA1,
TRAFD1, RBBP4, SRCAP, IDH1, ANKRD23, IFNGR2, FEN1, NEDD1, ERCC4, PPIG, TAF1C, PPM1E, HJURP, GNPDA2, SERPIND1, MTMR12, ITGA9, CISD1, ATR, GOLGA4, CEP104, SHFL, FLT3, EEF1AKMT1, GEN1,
TBR1, WDFY2, ZBTB37, GPR37, BRPF1, ESYT1, ABCB6, IER3IP1, THEM6, SMIM30, MROH1, PSMA5, H1-5, AFG2B, MRPL11, GADD45G, RBMX2, TNFRSF10A, TMA7, ARID3A, ZNF354A, JUN, CEBPZ, HOXD8, GPN3,
ATP13A4, ARHGAP1, YIPF7, ORAI1, IPO9, PSMD13, UBAC1, WDR4, PAPOLG, CXCR6, DLL3, SSR2, POC1A, SKA2, H2BC26, AREG, KIAA0753, DNAJC25, FANCL, SENP3-EIF4A1, PSMD5, SEPTIN11, ZFYVE28, MT1G, NDUFB4,
SNAPC1, IL4I1, MYBL2, VAMP1, DEPTOR, ABT1, H6PD, ZNF514, NEURL2, ATP5F1C, SCAMP4, COPB2, GPN2, RAD51C, SMIM10L2B, ALG1, CLK3, TPP2, ZC2HC1C, KHSRP, DSN1, PRSS8, MRPL34, PDCD10, ERCC8,
MRPL30, HASPIN, ATP5IF1, MDH2, COQ5, RAD51, CAB39L, ZNF511-PRAP1, MTDH, ELK4, PEX7, QPCTL, TSTD1, VMAC, RPP14, COL27A1, ELP2, ZNF516, RPS14, SMG9, KCTD20, SNRNP40, ZC3H11D, GCN1, PGAP2,
METTL3, CEP152, KCNQ2, TMCC1, SLC2A2, RPL11, AP1S2, ZNF205, TTLL4, OS9, GARNL3, RNF167, TMBIM6, MRPS18A, RPS15A, ABCC10, DNAJC27, H1-3, PPP1R35, RBM45, MARCHF2, RPS4X, LTBP1, SNAPIN, KHDRBS3,
DHTKD1, NEK1, RAD54L, CGREF1, MPC1, UBE2B, TRAK2, TOP3A, AHCY, NPHP1, ASXL2, CD2AP, TSPAN9, PROKR1, PAPSS1, PIK3CB, C2CD3, CCDC14, ATL2, REXO2, PPIL3, TIMM44, MSMO1, PRDM12, TAF12,
MTA3, H2AX, MARCHF5, CEACAM7, LRRC8C, GSAP, XRCC2, ANXA2R, VPS4B, UBAC2, MSMB, TCTN3, FAM3C, ZNF235, MTCL2, TRIM35, ITGB2, MRAP2, METTL14, JAG1, MAN2A1, MFSD2B, DDIT3, ZZZ3, RPL6,
IRF6, PMF1, LHFPL5, RBM15B, HADH, PMAIP1, CCDC124, OPA1, TMEM126B, TNKS, REXO4, SLC31A1, ANKRD31, PARP11, MAPKAPK5, NCEH1, MUC1, PDZD8, GGA1, ZNF226, CASP10, RAD23A, HBA1, ARFRP1, DCUN1D2,
RCOR3, PITRM1, SLC35A4, TMCO1, PSIP1, AP2M1, CMPK1, RPL18A, ZNF543, MTCH1, PDLIM5, SYNJ2BP, PSKH1, SLC25A39, GLRA3, ZBTB35, EXTL2, RNF11, PPP6R2, FAM193A, SGSM1, VAC14, SETX, DHX36, STRN4,
NFXL1, GSTA4, PLAA, UBLCP1, GPR148, PDZD9, MCAT, WDR43, STX8, PTCD2, RBM39, BBLN, FGFR1OP2, PLCXD2, TMEM170B, PBX3, ARL5B, HSPA6, CWF19L1, JOSD2, RTCA, TAF11, SARS1, OR1N2, CDC42EP2,
BATF3, MRPL22, SNX11, KCNH3, PARVA, EDEM2, GNG12, ZNF789, KAT6A, VAMP3, MPLKIP, TRAPPC6B, KDM3B, SPMIP4, DEDD2, VPS33B, SNX1, PIK3R4, ZMYM2, FBXL3, AGO3, UBR1, ID1, DTWD2, ASNS,
LRRC8D, HLCS, POMT2, THUMPD2, CAMK2D, RBM43, TLR5, ADPRH, TRA2A, TMX4, PLA2G12A, RPS19BP1, IL19, KHDRBS1, ZNF214, EXD2, CARD8, CUEDC2, RBM4B, TRGV1, NBEAL1, GZF1, ZNF592, CLCN6, AKAP8L,
BORCS7, MRPL12, ADPRM, SCO2, ASB1, ZNF71, PA2G4, TBC1D23, TOMM7, RNPS1, POLD3, ZNF439, TTC21B, HCFC2, EDARADD, CEBPE, ANKRD49, NPC1, COL28A1, SEC24B, DHDDS, ATP6V1E1, MON2, CEP131, CYLD,
ZNF148, SPRING, PFDN1, OPRL1, ING5, SLC39A11, ZNF121, OLFM3, ZSWIM4, TNRC18, KIF5B, HECTD3, DENND1C, APTX, CHMP2B, ARFIP1, THADA, RNF38, SPCS3, MED18, CDC50A, NPAT, STX16, M6PR, ZNF12,
EID3, ACYP1, ZNF432, RAF1, SUV39H2, TMEM179B, PXMP2, PPP1CA, HAT1, CSNK1G2, CNOT4, MCM2, LRRC10B, ZNF528, SNRPD3, EEF1G, SGF29, STK32C, XTBD1, MCOLN1, TRNAU1AP, ZNF566, STRAP, MPHOSPH6, NCOA2,
FOXJ2, TMEM116, VPS11, IKZF5, SYCE2, GPRC5B, ATP5F1B, BAX, INPP5F, PDE4A, CHAF1A, ZYG11B, GALNT11, TTL, NPFF, GAR1, C1orf21, HJV, STMP1, ABCD4, OSCP1, HNRNPA0, SNX30, CHAF1B, RELT,
PARD6A, ZNF117, RCC1, TAPBPL, SRRM2, MFSD12, OSER1, C2orf69, HOOK1, HERC5, SRRD, LIPT1, REV1, AGA, BCL3, FEZF1, NFATC2, PHKG2, PUS7L, DERPC, STK16, TZMP1, PPP4R2, BCDIN3D, BPGM,
CNTLN, S100A2, SYCE3, IPO13, POLG, EARS2, SF3A2, INVS, SLC25A33, NT5DC1, ZNF780A, SLC66A1, ZNRF2, FAM53A, NHEJ1, TMEM271, PEAR1, ZNF652, ITGAM, TMEM177, LRBA, CNPY4, MRPL44, EPHX1, CCR1,
RAB4A, CCDC160, CCDC102B, SMIM10L2A, FGGY, EEF2K, BUB1B, ENOSF1, GAREM2, TESK2, MTMR14, TOMM6, PIGK, CPSF6, FAM120A, FAM219A, USO1, GTF2I, G3BP2, NDUFA9, MRPL10, RPRD1B, UBQLN2, PIGY, GNG4,
ING2, USP40, NXT1, RIPK1, ATG10, UBE2D3, NBEAL2, FOS, ACTR1A, SPDL1, PIM1, RPE, ISY1, ZNF783, LRRC8E, LRRC8A, NUDT2, AKIRIN2, SGMS1, PPIP5K2, MCRS1, APRT, ACOX1, PAN2, MAP4,
UBE2J1, ZNF785, MAP2K2, SLC35D1, STXBP5, POLR1A, TNRC6C, HIGD2A, MTFR1, AKT2, MFN1, ZNF586, ZNF213, SEC24A, RAP1B, MON1B, CDK8, LIN52, MED11, NEK7, RPL29, RELA, RPF2, PIGN, CDCA8,
UBR4, ZBED11, PRRC2B, LRRIQ3, SSR3, ABHD10, TTI1, AKR1B1, TBK1, RABGEF1, PINX1, BLOC1S5-TXNDC5, PRELID3A, COMMD8, DUSP10, PDIA3, MTF2, KLHDC8B, PTK6, BLOC1S2, ZNF33A, ANKRD11, TIMM10, DUS3L, MCC,
NUP85, HECTD1, UHRF1, LRRC47, KHDRBS2, PSMA4, CCND3, SPEF2, CCDC174, DNM1, ACO1, DAGLA, NAA25, C1orf52, GALNT4, DUSP2, TMEM65, ZDHHC5, RBM17, TSC22D1, TEX30, ZBED5, TMEM14B, UQCC4, UNK,
DNAJB9, BECN1, TMEM231, TOMM40, PLRG1, POLR3C, ULK3, DCUN1D5, USP27X, GOLGA2, ATP1B3, HTR7, SLAIN1, COX8A, SNX14, CTCF, SMC2, SAYSD1, PFDN4, ZNF346, UMAD1, EIF1B, MIER1, STEEP1, ENDOG,
COMMD10, EEF1B2, NFKB2, IFT70B, WDR33, LCMT2, EHMT1, DPP8, SMIM29, TSLIG3B, DIO1, AKR1D1, HYOU1, KIAA1958, STYK1, SFSWAP, HACD2, GSTO2, TEX14, GPX1, USP3, PPHLN1, KLHDC2, GNAZ, TSNAX,
INCA1, ZNF320, THEM4, STAM, ADAM29, CLTCL1, FOXRED2, GGH, SLC20A1, ACTN3, FAM32A, PEAK1, SCAI, HMGB1, FDX1, NT5DC3, BANF1, TSLIG3C, OSTF1, CDKN3, OTUD7B, KLHL26, INSM2, THSD8, MBD5,
NOCT, CRIP1, OAZ2, TRNT1, FADS2, KBTBD4, MCM8, USP15, TSNAX-DISC1, CIB2, YIF1A, CCDC92, TIMCC, ACKR3, MED9, ELOVL2, ADAT1, PTPN23, MPV17L2, RIDA, CCL27, KEAP1, UTP20, TIGD4, PMEL,
PET100, LAP3, TSGA10, PCSK7, CRADD, SUPT3H, GFM2, COQ2, MAP3K7, RBM27, NGLY1, GPC2, ZSCAN31, PRSS12, AHCYL2, KAT5, RBM6, USP49, LPCAT4, ST13, PSME4, PRP4K, RIPK2, EIF2AK1, CCNL2,
PEF1, RSPRY1, VPS13A, TTF2, ZNF700, IL20, ZNF581, UTP14A, DPY19L3, ZNF773, LYZ, TOR2A, ALG12, MED14, MADCAM1, ZFYVE27, PITPNA, GET4, MRPL16, ORC5, CDIPT, ITGB4, DPY19L4, BUB1, CWF19L2,
CFAP210, ALKBH4, PLD6, TMEM200A, FNDC8, TRIM28, CCDC186, DHRS1, SARS2, MRPL32, ANGPTL4, MAN1A2, PSMB7, XAB2, FEM1B, CDC23, ZNF57, INO80C, GPATCH2L, HECA, CCDC43, CHD8, GRWD1, NBPF3, PDCD6,
LRCH3, MCTP1, ETF1, CDKAL1, LIMA1, CRTC2, SLC25A19, DNMT3A, SCFD2, CDHR3, KCTD9, SERF2, ABLIM2, TEX10, LRRC74B, KIAA0825, ARL8B, RAB1A, MED28, PIK3IP1, PPP2R5A, FAHD2A, ITGA10, STX10, MRPS14,
TBL3, PDZD7, NRDE2, ALG11, XRN1, PTPN4, COMMD2, SERGEF, KRABD3, RPS6KB1, C19orf25, THBS1, FAM20B, EIF4G2, ARHGAP28, CFAP36, CCDC28A, TCHP, ZNF25, SNX4, CDKL2, CPQ, AGPAT5, ZDHHC24, CRAMP1,
VPS13D, MIS18BP1, LCP1, PTGES3, PRRC1, FRY, MICU2, FBXO33, ADGRE3, HMMR, BORCS8, TBC1D22B, PRKAB1, SLC9A2, GNA12, C1QTNF6, NIPA2, TPGS2, B3GALNT2, RWDD1, ZNF253, QKI, GALNT8, FGD4, PPP2R1A,
NT5M, SCYL1, RNF166, BCCIP, ZNF283, ZNF146, PPP5D1P, MISO1, PEX5, FGR, UQCR10, TMEFF2, TPCN2, UBE2F-SCLY, PGS1, CHTF8, HAPLN3, ZNF33B, BAG4, PNPLA7, ERP44, DNA2, ORC1, WDR35, ERF,
FLYWCH1, NOL6, RNMT, ZNF212, GCM2, PDE5A, FAM204A, EDC3, MRPS25, MTOR, MNMIP1, ZNF385B, XPO6, ILDR2, DZIP3, HMCES, NDUFB7, LZTR1, BBOF1, CATSPERG, ZNF549, TPRKB, PARP2, EIF4H, ZFP91-CNTF,
TM9SF1, AEN, PCCA, BHMT2, SLC4A11, STIM2, NECAP2, KLLN, ABHD1, ATF7-NPFF, POFUT4, CZIB, CARS2, RGL1, DGCR2, EIF2B2, EFCAB6, C19orf12, SPMAP2, PRMT7, NFS1, BNIP1, ANKRD10, ACAD9, IRX5,
ARHGAP18, COQ10A, ULK2, AMD1, TRAPPC2L, SWAP70, SRSF7, PSMD8, CHCHD2, HDAC3, LEMD2, CLTB, HSD17B14, ZNF207, SCUBE3, KIAA1671, PHACTR4, MCM10, ACSL6, SASS6, FNBP4, TNPO2, NOA1, SERTAD1, MRPL17,
APOE, TERF2IP, CIAO3, CCAR1, DCAF1, MEMO1, CEACAM5, TRMT13, TTF1, ANKZF1, CD38, RPL8, DDX39A, GRPEL2, SIX5, SARNP, ZSCAN30, DENND4B, ZNF621, ORMDL3, ASH1L, MIEF2, ZC3H14, ACO2, CD80,
MANBA, WAPL, IKZF3, XPNPEP3, NID1, C17orf100, CCPG1, WBP1, SRP19, TPMT, KIF27, ZNF624, CA11, ZFYVE21, TIFA, METTL26, SLC26A2, NCOA6, NFE2, CYTH1, LYSMD3, TRMO, DSE, DYNLL1, RBIS,
GPBAR1, PPP6R3, NDST2, COXFA4, ARL6IP6, HMGN3, SUCLA2, TXNDC11, KIF22, SNRPE, SRXN1, SETDB2, VPS18, SLC35E3, DENND1B, HOXD4, ATF7IP, NOP14, GOLGA8A, FBXO5, GABRG3, HERC1, CDC25A, ASIC1, LARP7,
PNO1, SUPT5H, CFAP298, PPP2R2A, RMC1, TMEM42, PLK4, ZDHHC6, EEF2, DDB2, POLR3F, CPEB2, NICOL1, HAAO, MIF4GD, DDX50, TBCC, GNPAT, DTL, KDELR2, CEP15, UBE2N, LYRM7, FIBP, PTPN6,
HSPA13, XPO1, CCDC88A, TTC1, ATP8A2, SIPA1L1, NDUFV2, RMND1, RHOG, RPF1, PCDH9, ETFB, STOML2, PXT1, FAM220A, BRD10, STRN, FYN, ZNF35, SPRED1, NAGLU, NFU1, SLC20A2, MDP1, ABCB10,
GPR137, FAM124B, IFT57, NADK2, PRR12, PYGO1, IMP4, LGALS3, VDAC2, UGGT1, PDIA5, ATM, TMCO6, WWOX, DDX6, RICTOR, C3orf86P, ZNF319, CLNS1A, TRPT1, EIF5A2, SCAF4, CNTROB, CBLL1, CALR3,
SMIM13, OBSCN-AS1, MACIR, NAT10, CDK5RAP1, FNDC3A, ST20, P2RY14, NUDT19, PSAT1, RPS6KA5, ADORA2A, LMBR1L, HSPA4, TMEM67, COX19, ATP10D, SCAF1, OSGEP, MBD3, XRRA1, PWWP2A, PSMD1, E2F3, ADAMTS17,
FKBP10, NDUFV1, SLC44A1, MYL9, SEC14L5, CYB5D2, TTC7A, FNDC3B, PPP1R36, RBM10, TSPO, MLH1, CCDC40, ATG4D, API5, DUSP23, TMBIM4, KCNK13, TP53BP2, LYRM2, C3orf38, LPIN3, DGCR6L, USP35, NTHL1,
PITPNC1, MTERF4, LYPLA1, THOC2, P2RX1, JPT2, RAB11FIP5, YEATS4, COA3, ZNF774, PSEN1, RSBN1L, POLDIP3, RUNDC1, CLPP, SLCO4A1, EEF1AKMT2, RSU1, RRP7A, SLX4IP, TEDC2, ZNF582, NOB1, GMEB2, CFAP61,
DNPH1, ULK4, SPOUT1, BBS9, HMGN4, TICRR, PI4K2B, KIN, FCGR2A, ZNF547, DDX59, PNPT1, GTF3C6, MCMBP, TEC, CALM2, ZNF106, CENPS, ZFP36L2, TEX22, TNIP2, CBY1, CETN3, ALKBH5, NUP133,
ATL1, EXOSC2, ILK, USP5, ZNF282, USP24, TROAP, YIPF1, GLCCI1, CTU1, PSMD11, ZFR, IL10RB, IGFBP7, SMIM26, USP8, PANX1, PAK4, LZTS3, ATP8B3, PPP2CA, LONP1, BNIP3L, SP4, ANKS1A,
CCT7, HNRNPLL, KICS2, MTX1, RNASEH1, KIAA1586, TASP1, AFF4, KCNN4, ZNF740, KIF11, RPAP3, NAT9, GNA13, TAF5L, APC, HES3, PACC1, ETNK1, SRP68, CHURC1, THAP11, RAB18, PFN4, ALAS1,
KIAA0040, TPR, TDG, MT1H, PIP4K2C, ACAD8, KCNS2, SF3B5, RAB19, KIAA2013, DHX15, FLVCR2, TENT4B, ZC3H8, PIM2, MYEOV, ITM2B, NUDT13, NDUFAF4, TULP3, SCAF8, GTF2E2, ANAPC5, PSMB6, SP2,
SLC30A1, ZMYM6, LITAFD, HEY2, F8, SOS1, PLCD3, YPEL5, GATC, GFPT1, FBXL5, STRADA, CYP4F11, TLE3, GPR180, FOXC2, STIMATE-MUSTN1, GADD45A, ENTPD7, CD177, BLM, BZW2, AP3B1, ARHGAP21, VPS25,
DHRS13, NELFCD, SLC9A8, C16orf54, HECW2, MISFA, TBCEL, ALKBH6, ACTR2, ARPC4, IL6ST, IVNS1ABP, PTGR2, COPG2, CKAP2L, NUP210, NMRK1, NUP50, CHCHD6, SAP30BP, CARF, FDXR, MATR3, C19orf44, FUCA1,
CCDC107, NR4A2, RAB21, CTDSPL, CNKSR1, CINP, DOCK9, CNOT6, MYO6, ATG16L2, CLTC, RBM42, RNF115, INTS4, HNRNPDL, ZNF536, SAMTOR, TXNRD1, NDRG3, TMEM126A, PRRG2, MAP1A, OGDHL, APOO, FKBP7,
IFT74, MAML2, STKLD1, CDC25C, PARP3, C15orf40, ZCCHC2, SKIDA1, GUF1, SLC25A30, MYG1, SNRPG, SLC25A22, PEX11A, RAD52, DHX38, FHIT, TXLNB, MRPL9, CBX3, PTEN, ZBTB7A, MRTFA, ADAM10, POLD1,
ARID4A, SPACA1, MROH8, PACS2, CC2D1B, ANKRD18A, CTDNEP1, FTL, RHEX, FAM91A1, NSG2, OR51Q1, GNG10, APOLD1, SYMPK, OSM, VPS29, PRIMPOL, TUT7, DOHH, RHBDD1, SMIM24, BMF, AP2S1, DOCK8,
ENG, ZNF79, ZNF484, DUSP11, SLC12A6, ZNF567, EZH1, B4GAT1, UAP1, HSPB6, IZUMO4, SYDE2, CAPZA1, LRRC37B, APEX2, RNF103, ADAMTS8, PLS1, DNAJC8, TFB1M, PTPN9, USP31, ZNF142, MORN2, EXD3,
CDK11A, SLIT1, DGAT1, CFAP69, LRRC28, FCHSD2, TRIM46, POLR3A, ALKBH2, CYP20A1, SFXN2, HIGD2B, EFNB1, GALNT10, THOC1, ANKRD6, LRIG2, APBB1IP, SEC14L4, RHEBL1, SFT2D3, RRP8, CCNG1, UTP3, TMC8,
TEP1, CLIC4, DUS2, BIRC3, DYNC2I1, EXO5, GTSE1, IMPA2, WWP2, INTS5, SPAG7, EEFSEC, EIF4EBP2, AACS, TIMM17A, DDX42, REXO1, SLC2A1, ERCC1, LYL1, ZKSCAN5, C1QTNF9B, COG7, OGA, TAF1A,
GET1, LIG3, BLOC1S4, FBXO21, TMEM97, PRSS51, KLHL23, NFYA, SIRT6, ACOX3, CACNB4, PSMD4, ATG4C, BET1L, LRP11, CNTRL, RMP64, FARSB, MEPCE, ADNP, ZNF440, GMPPA, SCLT1, BSN, SF3B6,
GSR, KNL1, TOGARAM1, GABPB2, GTF2E1, CCDC57, PER1, DYNC2H1, ASH2L, CEP290, AKAP11, FCSK, GDF15, DMWD, KIF1C, WNK1, TPRA1, ALAD, ZCRB1, TXLNA, TFAP4, PHYH, FBXW8, NUDCD2, SLC35B3,
STRIP2, ADNP2, MTERF2, TRIAP1, CYP39A1, TRAP1, CCDC127, GVQW3, TAS1R1, MRPL49, SLCO4C1, ZMYND12, SLC16A6, TTC13, HINT3, MED23, IFIT1B, ZNF597, SEMA3D, COA5, FBXO42, CDK12, WASHC5, IQCE, ZNF613,
CACUL1, GCNT4, THAP5, QPRT, CEP89, MRPL52, MEF2D, CDC42SE1, PPAT, TMEM265, INTS9, PTGS2, POLR1E, ZNF677, LRRC57, RPP40, GUK1, ZNF687, GRIN3B, SSRP1, APIP, EID2B, TRIB2, TSPAN3, ADAT2,
MYSM1, SAR1A, MYLIP, ATP5ME, EIF3K, WDR38, AVPI1, CIT, ZNF619, EXOC6B, DNAAF11, FOXK2, LRRC34, CHMP4B, DNAJC1, URB1, KIF17, CYB561D2, SRP14, SOS2, SNAPC2, C11orf91, CCNB1IP1, LIG4, RNF26,
OTUD1, RRS1, HSPA9, TAB1, NARF, LRWD1, RB1, TNFAIP1, BCAR3, YDJC, EVX2, LDLRAD2, SLC22A15, IRF9, AAAS, SLC49A4, TMEM98, RFC1, HNRNPR, INSR, RNF7, DIABLO, AP3B2, ARHGAP10, RBBP5,
ZNF266, EVL, FAM47E, PPP4C, UCHL3, CYB5R1, CCAR2, CTBS, LRSAM1, FGF7, OXSR1, SF3A1, TSHR, POU2F1, TRAF6, TTI2, KPNA1, ZNF576, SELL, ADD1, BHLHA9, TRAPPC13, MCU, NBL1, RAG1,
NUDT4B, SIK2, PTAR1, FAM117B, PTPN13, NBAS, CSTF2T, CHCHD4, GAB4, ECT2, KDM5C, PIN4, TNNI3K, DDX18, FOLR3, ZNF335, FAM114A2, RFT1, MBIP, CORO1C, PPP1R15A, CEP68, CRK, SRSF9, RALGPS1,
MCM3, FDX2, PDAP1, SUPT20H, SMIM8, UBE4A, ARHGAP22, CHP1, SFTPA2, TUSC1, IPO8, MTRFR, NDUFA7, FGF22, ERCC6L, IBA57, ETV3, CLP1, H1-4, DHX35, FBXL12, CEACAM8, CEP43, TPP1, TIPRL,
ZNF280C, EED, PCBP4, NDUFS7, MYORG, SRFBP1, SIN3B, GPATCH8, SH2D5, IPCEF1, SLC33A2, NARS1, CFAP54, SCD, TFDP1, TMEM176B, DOP1B, CHN1, NBPF1, NPPB, LRRC42, MCPH1, WDR5B, VWA5B2, RANGAP1,
PREP, NR2C1, BYSL, RAB27A, SLC25A20, ZBTB8A, LRRC27, C5orf34, SLTM, HEBP1, ZNF487, STX11, USP19, TMEM175, MINDY3, CDADC1, CENPW, NOC4L, TOMM20, MTX2, HAUS4, KRTDAP, AGTPBP1, ZBTB7B, MTREX,
RHOB, LBH, DMAC2L, RBX1, RAB1B, RAB34, USH1G, SCYL2, PRKD3, FASTKD2, RUFY4, CHPT1, MRPS31, AMN1, LMTK2, MAPK3, PLAGL2, RPS2, ATG9A, NSMCE4A, RPS25, ABCA5, C3orf70, TRMT112, ZBTB1,
ZNF844, ZMPSTE24, TRIM8, CD300A, CASK, EXOSC6, FSIP1, UBASH3B, BIK, PDRG1, ANG, MYO15B, VWA8, CHCT1, GPR160, TLN1, HBP1, TBX6, TNFRSF21, SCRN2, TIAL1, RHCE, ABCD3, ZNF880, KIF26A,
ZCCHC17, NOP2, PPIA, ARHGEF40, GAK, TXLNG, COX15, TLE4, PINK1, ANKRD42, MIB2, EMC8, SLC25A32, RASAL3, SLC4A7, GSTZ1, AURKAIP1, TDRD7, RPL7L1, ANKRD16, GNG5, CHMP2A, OFD1, RNF144B, PIK3R1,
EEF1AKMT4, TRIP6, RPS20, SPOPL, PYROXD2, SERPINI1, NUP37, IER5, ZNF786, DFFA, NOP58, ANKRD40, MTFMT, TBC1D9B, ERMN, PIAS1, SLX9, TMEM165, TSEN2, TMEM41A, PRKCI, AKAP8, METTL5, IFNGR1, KCTD16,
RANBP2, ATE1, ARMH4, TMEM259, KIAA1143, VRK3, LCN8, FAM120AOS, COX11, ZNF564, SLCO3A1, ZNF19, ZNF589, LAMP1, ATP7A, CELSR3, MTNAP1, ZNF408, NR2C2AP, METTL16, KIF18A, HIBADH, OLA1, TMEM79, RTTN,
UBA52, AKAP7, MKRN1, FAAP24, SHMT1, H2BC4, PRICKLE4, TIGD6, ANAPC4, RPTOR, ORC2, CRTAP, AGPS, LRP2BP, CAAP1, CTAGE1, IFI16, EBI3, CYB561D1, ACSL3, RNF8, GTPBP2, THAP1, CD58, BTBD10,
ZNF394, SLC46A3, EAF2, HROB, MAPK8, ARMH1, CCDC163, SEPTIN8, SNX29, CCNI, OXCT1, TATDN3, HMGB2, MELK, POLN, BRME1, CPOX, RPS3A, NRN1, IVD, EFCAB7, ZNF18, ELAC1, MYCL, LIPA,
TMCO4, ZNF7, UBE2S, CPPED1, CPS1, PNKD, DNAI4, ENPP4, KCTD3, H3C1, URGCP, PYCR2, TRMT2A, ADAT3, TMX1, TMEM131, CYB5D1, CLCN5, ADAMTS3, PEX1, MCCC1, BBS1, OMA1, NFATC3, FBXO34,
IL6R, WWC2, FARP2, FUT1, SAMD5, IL12A, PITPNM1, YBEY, C3orf80, ANP32E, KRI1, DHX37, TMOD3, C5orf15, LBR, ZNF345, FBXW2, WARS2, BORCS5, XPO5, CIAPIN1, PLAG1, TAF5, STK38, DNAJC30,
PTGER3, FH, TLCD1, HEATR5A, KLF14, PDE9A, ABTB2, ZCCHC10, CRLS1, DNAJB2, CKS2, PARP4, SPIN1, ZNF527, MKKS, STAM2, BOD1L1, ADH5, HMBOX1, C4orf33, ACBD6, KCTD10, CCNB1, ITSN2, C9,
ALG3, OR13G1, PNPLA8, RPS6KC1, PDHB, SRPRA, NABP1, TTC39B, H2AC4, SART3, RNFT1, POLRMT, GNB1L, ZNF721, RALA, KLHL7, TMEM183A, DDX51, IQGAP1, ZNF723, CCBE1, TBC1D25, RTKN2, NKX3-1, C8orf82,
TNFRSF10B, AFTPH, METTL22, LRP3, KCNE2, ZNF302, GATAD1, RPS6KB2, UQCC1, FHIP1B, YJU2, MRPL4, NDUFS1, ARPC2, ACP6, CEP135, CYP4V2, SYAP1, RPL38, KAT14, EMC1, FLII, SPECC1, CSNK1G1, RAC3,
GPR108, DNASE1L1, DESI2, LARS2, RPL17, ZWINT, PTTG1, UBXN6, PDE8A, USF1, FNDC5, ELP6, POP7, LRRC63, RSRP1, NT5C, SLIRP, ZNF805, MTCL1, CRACD, TSSK4, EPB41L5, ZBED4, ZSCAN29, LASP1,
ZNF428, RASD1, RECQL, KANSL2, PRADC1, SCFD1, ZNF404, GON4L, EIF4ENIF1, TWF1, CCNG2, MC1R, PPP2R5B, MSH2, CALU, GEMIN2, CDK19, SETD5, LMCD1, CDH24, DRC2, WDR62, COPE, AUTS2, NUMA1,
DAZAP1, DRC10, BORA, ANGEL2, AKIRIN1, YIF1B, NT5DC2, TPGS1, ODR4, LRR1, MDM2, ADSS2, ILRUN, HAUS1, FBL, NUDT9, STX16-NPEPL1, SGK2, HACL1, VMA22, H2AC25, NANP, BBS7, ACAA1, USE1,
SFT2D1, WDR3, DNAL1, PPM1K, AIM2, SULT6B1, PPIF, DCDC2, APEX1, CDAN1, RIF1, FUNDC1, CHRND, ACTR3, C14orf119, MAPK1, MRPL39, ESCO1, ISCA2, NEK4, NAGA, ITGA4, CDC73, TRIM21, ATPSCKMT,
RUBCN, CAPRIN1, PRMT5, FAM8A1, SLC68A1, KMT2A, LAMTOR4, MAP4K3, TIMM8B, KNOP1, CILK1, TK2, SMAD2, ALOXE3, SPTLC1, ZC3HC1, GNS, MYDGF, USP18, TRMT6, WASL, STARD3NL, THOC6, GSTCD, PCNX3,
CEBPZOS, CFAP99, IPPK, FAM161B, NMT2, HNRNPAB, GALT, GIPC2, HMGCS1, PROSER3, IGHMBP2, NDUFB3, CBX7, RNF216, IRF2BP1, RNF212, CDK5R2, ZNF638, NOX5, GATA5, ELOF1, POLR2D, SYNJ2, IL10RA, ASAP2,
ZNF878, LIAS, S100A11, LTAP1, CEP70, MTERF1, KRR1, CCDC169, DORIP1, SHLD1, TMEM267, HECTD4, MRPS33, C10orf143, SRRM5, ZSWIM1, EDC4, PRDX5, SUPV3L1, VIPAS39, PPP1R12B, HIP1, CBFB, NIFK, AIP,
RNF2, TP53BP1, RTRAF, KNTC1, ZNF548, INSRR, OVCA2, DCAF6, CCP110, TMEM115, MBNL1, HYCC1, ENSA, UBE2K, SOCS3, LNX2, ITGA7, CRTC1, HAUS2, BHLHE40, TMED9, CA13, MSL1, BBS10, SNX17,
ZC3H7A, ZC3H18, GALNS, ARL14EP, C2orf81, DAND5, MRM3, SPRY2, LIMS1, GK, SNAPC4, BCAP29, CFAP298-TCP10L, AAR2, DENR, EEF1AKMT4-ECE2, APLF, BAHCC1, ZNF202, CRYBB1, MRPS9, TEAD1, TIGD1, PHTF2, EPRS1,
MPHOSPH8, PHTF1, KCNK15, ADHFE1, ISM2, AURKA, BTBD8, NALF1, GIMAP8, ALG14, TASOR, AARS2, NECTIN2, ADO, SPAG9, SLFN13, DNAJC2, MAP2K4, NUDT17, H2AZ1, RRP12, H2AC18, PPFIA3, TAOK3, CPNE1,
CYP4F3, USHBP1, ZNF625, ACAT1, ZNRF3, TGDS, TFCP2, ZNF281, RILPL2, ANLN, ZNF81, MANF, PSAP, GPATCH3, PAK6, ZBTB3, MSTO1, AZI2, SLC25A36, ATP7B, MFAP1, HDAC4, CDK2AP2, HNRNPA3, BORCS7-ASMT,
SGSM2, KMT2D, TRAV8-6, TP53, SYN1, EPSTI1, TMEM14A, CD164, ZCCHC8, TBC1D12, DDX55, ZNF329, TMA16, TSLIG3A, CCDC93, NKTR, GADD45B, H2AC7, VTI1A, SLC7A7, RBM23, HDAC5, MAML3, NUDT18, CAMKMT,
TMEM147, TLCD3B, GARS1, DUSP3, RRAGA, GALK2, SPICE1, CIAO2B, DMRTA1, CRYBG1, TFPI2, NCOA7, TRIM33, NFKBIA, CASP7, RCBTB1, C1orf232, CCNH, BRD3OS, DISC1, POLG2, INO80, B3GNT2, CFAP418, WDTC1,
CYB5A, WHAMM, AP1AR, EID2, SELENOW, PGK1, CTSE, ACOT13, RPUSD4, TCTN2, MAPK8IP2, C6orf120, SND1, MGAT5, GPLD1, ALG5, ATP6V1A, FAABTP, SCAPER, IL25, COMMD1, MARCHF6, ITPKC, PRMT9, ADCK1,
MED12, PRR14, JUND, HDGFL3, ZBTB17, KCNG3, URM1, UPF1, WDR1, ATP6V0A2, BCAS3, CIAO2A, DNAJC24, CTTN, TERF1, LYSMD1, TSPYL4, LOC645967, NDUFAF2, SAP130, GAREM1, PTGES3L, HNRNPUL2-BSCL2, PLXNC1, COX17,
ZNF84, JMY, KDM4A, SLC38A6, EZH2, PDS5B, RAB33B, SNRPC, MFN2, CNST, ZCCHC14, KLK2, LRFN2, IL15, PDCD5, OR3A1, YTHDF1, SH3TC2, PASK, NEIL2, THNSL1, SLC7A11, THOP1, LMBR1, CTRB1,
XPA, HS1BP3, TAOK1, WDFY1, NDUFAF6, SPPL3, ILF2, MRPS35, SVBP, RELL2, FERRY3, BRSK2, ENTPD5, KDM2A, TUBA1B, CAD, SCAMP5, SLFN11, CCDC121, ORMDL2, DGKQ, ZBED8L, DYNLT1, ERV3-1, GCLM,
INTS7, TADA1, CAP1, SCGB2B2, PPIL1, MANBAL, ATG5, CCNJL, HM13, LGALS2, PFDN2, SETD2, C16orf46, HIVEP1, CSNK1G3, N4BP2, TAF15, ATP6AP1, EIF2S2, EMC4, PGCKA1, RAB10, PHB2, VEZT, ZNF703,
ZC4H2, SPACA5, RBBP9, GOLPH3, CCNT2, PRND, C18orf54, CHUK, LACTB2, ABHD3, LYN, FKBP14, PHYHD1, BNIP2, ZC3H6, IGLV9-49, GYG1, CEP19, HACL2, RPAP2, CUL3, KLF3, SLC19A2, AGXT2, RUVBL2,
PABPN1, CPEB3, PIK3CA, RPL7A, ZNF177, TCTA, ABCF3, RNF141, SERPINE1, GRN, SEC22A, PCCB, RNF24, WWC3, FBH1, NHLRC3, SRSF6, DFFB, FYCO1, PSPH, SNAP23, SMARCA4, MRTO4, KDM7A, TCP10L,
MICU1, RRAGB, RANBP10, ZNF646, WDR55, NAA16, MAFG, ZNF264, C7orf25, ASB16, RERE, EIF3G, DAPK3, ARHGAP26, C1GALT1C1, TECPR2, RSRC2, REEP6, MOSPD2, E4F1, POMT1, SMPD1, PPA2, ETAA1, FOSL1,
AK7, NR6A1, ATP8A1, PCLAF, CD55, DHFR, ABCC5, AARSD1, TMSB10, EIF2AK3, DCAF5, TUBD1, CNPY2, ZFHX2, DCAF17, KIF3B, CCDC191, PPFIA1, DPP9, PPM1F, MOK, PIGH, FBXO46, TIMM9, STIL,
C13orf46, CASP2, GLS, ANKRD33B, ANKRD50, HAP1, RPL9, SHC2, ZNF639, ZSCAN20, ATXN2L, FERMT3, SEC62, ZNF671, THYN1, SLC25A14, DCXR, TRAPPC6A, ASRGL1, DDX23, AMMECR1L, PMPCB, FAM151B, POLR2E, UFD1,
CYP2E1, ZNF653, FOXM1, SLC13A5, IP6K1, FASTK, EIF4G1, CRKL, SBNO2, AKAP10, GLE1, LRIF1, HERC6, TTLL13, ISOC1, SETDB1, SEM1, GNL2, RAB7A, SPIRE1, GDPD1, ZNF160, C8orf48, PARM1, MAPK9,
TMEM53, CREBRF, KCNS1, BSND, NOAZFP, RAD21L1, ITGAV, RABEP1, ENKD1, RCAN1, RRM2, ANKRD39, MED30, ZBED3, GOSR1, RIBC1, ZNF425, H2AC6, ZBTB49, PI4K2A, CDC123, LZIC, PPP3CC, STAP2, EAPP,
DHCR7, NUB1, BTAF1, PER3, QRSL1, EFNA4, CD300LG, CDC25B, AMBRA1, EML4, GPR78, PSMD7, TMED7, DRC9, AFMID, MUC12, PAICS, SIRT3, RPL24, DHDH, BRMS1L, FBXO16, MIOS, ARL4A, SHBG,
RHPN1, FAM133B, OXTR, CENPI, TMEM176A, UBE2V2, HEMK2, PHF7, XKR9, SAXO1, HSD11B2, ANKRD34A, EEIG2, LAMTOR2, DLG2, MICAL3, SLC29A3, ZDHHC16, ZNF654, ZNF684, PJVK, ERBIN, ZNF705A, ZFP69B, NSL1,
MEAF6, MFSD2A, APPBP2, ANKRD60, DTWD1, ACTR8, TINCR, SMAP1, SF3B3, TSNAXIP1, POLR3B, EXOC2, CFAP52, CEP250, GIP, H2BC9, PCGF3, ZDHHC12, TOB2, ZNF524, SH2B3, BPTF, USP32, TTBK2, MECR,
ZSWIM2, SLC2A4, UFSP2, MAGOHB, NSD3, TRIM52, ZNF165, UGCG, BICD1, SPIRE2, TAFAZZIN, SLC4A1AP, COX5B, ZNF768, CABP7, ORC6, H2BC17, SLC35F6, SCN4B, PDSS2, PDCD11, GANC, STX5, ZNF45, NT5C3A,
FOXH1, CEP126, LRRD1, KIF3A, GBP3, YES1, WFDC3, NAPG, IFT54, ETFRF1, SNURF, ZNF788P, INO80B, ANKHD1-EIF4EBP3, NSMCE1, EIF3J, TMEM127, FECH, KXD1, BAZ1B, N4BP2L2, ERAL1, LAGE3, FAM227B, MORC3,
GOLPH3L, PLCG2, TM7SF2, ZBED8, CCDC90B, ZNF490, MORN1, MC3R, CLASRP, ZNF175, PET117, MRPL18, C12orf60, TCP1, DOP1A, DENND6A, RTN4R, KBTBD8, CITED2, PNRC2, TRAF7, ZNF449, PARPBP, RPL35, UNC5C,
RAB3GAP2, DPH7, WDR18, GABARAPL2, ARPC5, ZBTB44, MTIF2, CYP2U1, COP1, SLC7A5, PRORP, SOAT1, USP33, SP1, IGLV6-57, INPP5K, CTU2, ADPRS, DNAJC10, ZNF132, RPS19, PARP1, ARHGEF18, TBC1D30, SPAG17,
GTF3C3, COA1, PURA, UBTD2, SH3BP5L, TSPAN17, UBFD1, CCNA2, IMPDH2, SWT1, NIPAL3, NOL8, BIRC6, CNOT6L, AUNIP, NAPA, DRC12, ZNF599, RFWD3, RNF168, WWP1, KRABD2, STARD7, DOLPP1, LATS2,
AP5S1, SLC12A2, STMN3, HPDL, ZNF529, DACT3, HIRA, SLC7A6OS, ZFP91, CFAP410, XYLT2, CNOT8, PSMC6, CTNND1, P4HA1, CD59, LIPT2, SOWAHC, TTC16, ANXA4, DLEC1, NEIL3, HAPSTR1, SLC35G1, UMPS,
ZNF691, CENPV, HDAC6, ANTXRL, PPID, RPAIN, PRDM15, DENND5A, C22orf46P, PCYT1A, GRIP1, FANCB, ZNF672, GINM1, MAPK11, ARL15, KDELR1, AHSA1, SDE2, YIPF2, ZSCAN32, SENP3, TDRD12, HTATIP2, AP3M1,
ZNF318, MRPL15, LNX1, ZBTB40, CNPY3, IFITM1, ZNF764, C18orf32, RAP2A, ASNSD1, TMEM64, RPN1, SMARCA5, DCLRE1A, BTF3L4, S100A14, LTV1, TMEM164, FBF1, COPZ2, HTD2, RBKS, EIF1, BAG1, ZNF616,
NAA30, EMC7, ANKRD45, TSEN54, ST3GAL2, SEPSECS, ELP1, MXD4, REXO5, MRPL47, RRP1B, HTR5A, TXNL4A, PTGES2, NPDC1, DEPDC5, SAXO2, ATP5MK, POMK, MTHFD2, APPL1, TCF7L1, PNMA8C, VPS37C, DPH6,
MRPL55, DRC5, MCTP2, IGLV3-12, SPCS1, LBHD1, FBXO31, NANS, SRSF4, IFI35, EGR1, KMT5B, KCTD6, ASPH, MAF1, SUDS3, CYB561A3, AARS1, IL5, CAND1, CNIH1, CENPL, SGCE, TESK1, LAS1L,
BRIX1, LRCH4, CBFA2T2, DCTN1, SLC34A1, UBR5, NUTM1, ZNF558, PLEKHA6, ZNF181, HAUS8, CLCC1, STEAP3, DSTN, ZSWIM3, RNF187, VPS28, USPL1, RRAS, G6PC3, DYNC1LI1, SYNJ1, UBE3B, VTA1, ATP5MF,
SLITRK5, BCLAF1, APAF1, LDLRAD4, WDR93, COPS2, H2AZ2, CEP44, HMGA1, EPHB3, GPATCH11, CHAMP1, NAE1, SLC25A28, TM4SF1, IFT56, PRPF38B, GPR158, NOL9, NOP16, OSBPL11, CACTIN, ZNF304, COMMD9, CDCA2,
H1-10, RPL19, TMTC3, AKR7A2, ZNF174, SIRT1, WNT2B, ZNF398, ERP29, PGLS, SLC17A7, ZFYVE1, KDSR, NICN1, RPP25L, PIBF1, SNAP29, BAG3, SLC6A5, EHD2, EMILIN2, LGALS1, RNF185, PAIP2B, H2BC5,
DONSON, MTHFS, AHI1, PTPRM, POU3F2, CCDC87, ANKRD17, PTBP1, FBXO22, DELE1, RALGAPA1, CFAP70, TMEM69, ZSCAN2, RALY, FAM187A, RBM12, RANBP6, PRPF40B, TIMELESS, TFIP11, GOLGA3, PPP1R3D, METTL23, RAB2B,
VAMP8, PPM1L, WDR20, TFRC, C1orf74, HNRNPA1, UCP2, DNAJC11, MTCH2, CKLF-CMTM1, TRAPPC14, CCDC77, RAB5A, CMTM7, CACNG7, TMED1, RAD51AP2, CFAP68, DCTN6, PRSS57, RPP38, TTC9B, SDHAF4, ARL6IP5, UTP23
